# Cbp3p-Cbp6 complex

Organism: Homo sapiens
Source: Gene Ontology annotations
Aspect: cellular component
Evidence codes: IEA electronic annotation

A protein complex located at the mitochondrial ribosome tunnel exit that is involved in efficient translation and protein complex assembly.

Genes annotated directly (1):
- UQCC1 (ubiquinol-cytochrome c reductase complex assembly factor 1): part of, IEA

Identifier: GO:0061671
Parent terms: is a mitochondrial protein-containing complex
